# IFNA2

Organism: Homo sapiens
Source: Harmonizome dataset Pathway Commons Protein-Protein Interactions
Set type: interacting protein
Association: protein-protein associations from low-throughput or high-throughput protein-protein interaction data
Measurement: association by data aggregation

interferon, alpha 2. This gene is a member of the alpha interferon gene cluster on chromosome 9. The encoded protein is a cytokine produced in response to viral infection. Use of the recombinant form of this protein has been shown to be effective in reducing the symptoms and duration of the common cold. [provided by RefSeq, Jun 2011] (NCBI Entrez Gene Database, 3440)

Genes (10):
IFNAR1 IFNAR2 JAK1 PTPN1 PTPN11 PTPN6 SOCS1 SOCS3 STAT1 TYK2

Link: http://www.ncbi.nlm.nih.gov/gene/3440
